Organism: Homo sapiens
Source: ScType database
Tissue: Pancreas

Expressed markers (15):
CXCR4, EPAS1, NKX2-2, MFNG, YAP1, SOX9, RGS16, PTF1A, RPL23A, ONECUT1, PDX1, ISL1, ARX, CTNNB1, NEUROG3

Cell type: Pancreatic progenitor cells, Pancreas
